GO term: interleukin-15 receptor activity
Species: Gallus gallus
Database: Gene Ontology annotations
Description: Combining with interleukin-15 and transmitting the signal from one side of the membrane to the other to initiate a change in cell activity.
Identifier: GO:0042010
Synonyms: IL-15 receptor activity; IL-15R
Parent terms: is a cytokine receptor activity
Aspect: molecular function
Evidence codes: IEA electronic annotation

Genes annotated directly (2):
- A0A8V0XVY8: enables, IEA
- IL2RB (interleukin 2 receptor subunit beta): enables, IEA
